Organism: Homo sapiens
Source: Harmonizome dataset Pathway Commons Protein-Protein Interactions
Set type: interacting protein
Association: protein-protein associations from low-throughput or high-throughput protein-protein interaction data
Measurement: association by data aggregation

Genes (10):
ACTG1, ARHGEF1, CAP1, CSNK2A2, MCM4, NCKAP1, PRPF40A, PSPH, UBC, YWHAE

Set: CAP2
CAP, adenylate cyclase-associated protein, 2 (yeast). This gene was identified by its similarity to the gene for human adenylyl cyclase-associated protein. The function of the protein encoded by this gene is unknown. However, the protein appears to be able to interact with adenylyl cyclase-associated protein and actin. [provided by RefSeq, Jul 2008] (NCBI Entrez Gene Database, 10486)
Link: http://www.ncbi.nlm.nih.gov/gene/10486
